# skeletal muscle fiber development

Organism: Xenopus laevis
Source: Gene Ontology annotations
Aspect: biological process
Evidence codes: IEA electronic annotation; ISS sequence or structural similarity

The process whose specific outcome is the progression of the skeletal muscle fiber over time, from its formation to the mature structure. Muscle fibers are formed by the maturation of myotubes. They can be classed as slow, intermediate/fast or fast.

Genes annotated directly (4):
- actn1.L (actinin alpha 1 L homeolog): acts upstream of or within, ISS (occurs in skeletal muscle myoblast)
- actn1.S (actinin alpha 1 S homeolog): acts upstream of or within, ISS (occurs in skeletal muscle myoblast)
- klhl40.L (kelch like family member 40 L homeolog): acts upstream of or within, IEA
- klhl40.S (kelch like family member 40 S homeolog): acts upstream of or within, ISS; IEA

Identifier: GO:0048741
Synonyms: skeletal muscle fibre development; skeletal myofiber development; skeletal myofibre development
Parent terms: is a myotube cell development; part of skeletal muscle tissue development
